Organism: Xenopus tropicalis
Source: Gene Ontology annotations
Aspect: molecular function
Evidence codes: ISS sequence or structural similarity

Genes annotated directly (1):
- actn1 (actinin alpha 1): enables, ISS

Further genes annotated to more specific terms (6):
pkd2l1, pdlim3, ldb3, pdlim5, pdlim1, pdlim4

GO term: alpha-actinin binding
Binding to alpha-actinin, one of a family of proteins that cross-link F-actin as antiparallel homodimers. Alpha-actinin has a molecular mass of 93-103 KDa; at the N-terminus there are two calponin homology domains, at the C-terminus there are two EF-hands. These two domains are connected by the rod domain. This domain is formed by triple-helical spectrin repeats.
Identifier: GO:0051393
Parent terms: is a actinin binding
Child terms with annotated genes: muscle alpha-actinin binding (6)
